renal hypomagnesemia 7, with or without dilated cardiomyopathy
Homo sapiens, Rat Genome Database disease ontology annotations

A hypomagnesemia characterized by renal salt wasting resulting in hypomagnesemia with secondary effects such as hypokalemia or hypocalcemia that has material basis in heterozygous mutation in the RRAGD gene on chromosome 6q15.

Identifier: DOID:0060972
Synonyms: HOMG7; RRAGD-RELATED CONDITION
Parent terms: is a autosomal dominant disease; is a primary hypomagnesemia; is a renal tubular transport disease
Evidence codes: IAGP association of genotype and phenotype

Genes annotated directly (1):
- RRAGD (Ras related GTP binding D): IAGP from ClinVar; IAGP from OMIM; IAGP from ClinVar PMID:25741868; 1 more
